WAY-320676
Homo sapiens, Probes & Drugs

Targets (8):
- ALDH1A1 (aldehyde dehydrogenase 1 family member A1): biochemical pActivity 4.42
- AMPC: biochemical pActivity 6.2
- DDIT3 (DNA damage inducible transcript 3): biochemical pActivity 5.0
- LEF: biochemical pActivity 5.1
- LMNA (lamin A/C): biochemical pActivity 4.7
- MAPT (microtubule associated protein tau): biochemical pActivity 4.75
- NPSR1 (neuropeptide S receptor 1): biochemical pActivity 4.9
- TSHR (thyroid stimulating hormone receptor): biochemical pActivity 4.6
